Disease: autosomal recessive cerebellar ataxia
Species: Caenorhabditis elegans
Database: Alliance of Genome Resources disease annotations
Description: A cerebellar ataxia that has material basis in autosomal recessive inheritance.
Identifier: DOID:0050950
Parent terms: is a autosomal recessive disease; is a cerebellar ataxia
Child terms with annotated genes: Charlevoix-Saguenay spastic ataxia (1); cerebellar ataxia, impaired intellectual development, and dysequilibrium syndrome (11); primary coenzyme Q10 deficiency 4 (1); autosomal recessive spinocerebellar ataxia 29 (1); autosomal recessive spinocerebellar ataxia 30 (1); autosomal recessive spinocerebellar ataxia 31 (1); autosomal recessive spinocerebellar ataxia 32 (1); autosomal recessive spinocerebellar ataxia 34 (3); autosomal recessive spinocerebellar ataxia 16 (1); autosomal recessive spinocerebellar ataxia 18 (1); autosomal recessive spinocerebellar ataxia 15 (1); autosomal recessive spinocerebellar ataxia 14 (1); autosomal recessive spinocerebellar ataxia 12 (6); autosomal recessive spinocerebellar ataxia 2 (1); autosomal recessive spinocerebellar ataxia 13 (1); autosomal recessive spinocerebellar ataxia 17 (1); autosomal recessive spinocerebellar ataxia 19 (2); autosomal recessive spinocerebellar ataxia 20 (2); mitochondrial DNA depletion syndrome 7 (1); autosomal recessive spinocerebellar ataxia 25 (1); ataxia-oculomotor apraxia 4 (1); autosomal recessive spinocerebellar ataxia 21 (1); autosomal recessive spinocerebellar ataxia 4 (2); autosomal recessive spinocerebellar ataxia 23 (1); autosomal recessive spinocerebellar ataxia 24 (1); autosomal recessive spinocerebellar ataxia 8 (1); ataxia telangiectasia (7); Friedreich ataxia (1); Autosomal Recessive Spinocerebellar Ataxia with Axonal Neuropathy (2)
Evidence codes: IEA electronic annotation

Associated genes (1):
- ufm-1 (Ubiquitin-fold modifier 1): implicated via orthology, IEA based on Ufm1 (Dme)

Further genes annotated to more specific terms (52):
anc-1, atg-5, atg-7, atl-1, atm-1, ben-1, C05D11.1, cah-3, cah-5, cah-6, chn-1, coa-7, coq-8, cwf-19L1, DC2.5, dhs-7, dhs-8, E04F6.15, F21D5.5, F22G12.4, F32A5.8, frh-1, gldi-2, glr-7, hda-4,
hsp-1, K10H10.6, mec-7, mgl-2, mppa-1, mre-11, nhx-2, nhx-6, pcn-1, prdx-3, scyl-1, snx-13, snx-14, sorf-2, tat-1, tbb-1, tbb-2, tbb-4, tdpo-1, tdpt-1, twnk-1, uba-5, unc-70, vps-13A, vps-13D,
vps-41, Y56A3A.16
